spermatogenic failure 9
Drosophila melanogaster, Alliance of Genome Resources disease annotations

A male infertility characterized by round-headed spermatozoa lacking an acrosome and that has material basis in autosomal recessive inheritance in a mutation in the DPY19L2 gene on chromosome 12q14.

Identifier: DOID:0111156
Synonyms: complete globozoospermia; SPGF9; total globozoospermia
Parent terms: is a autosomal recessive disease; is a male infertility due to globozoospermia
Evidence codes: IEA electronic annotation

Associated genes (1):
- CG6659 (uncharacterized protein): implicated via orthology, IEA based on DPY19L2 (Hsa)
